GO term: steryl-beta-glucosidase activity
Species: Macaca mulatta
Database: Gene Ontology annotations
Description: Catalysis of the reaction: cholesteryl-beta-D-glucoside + H2O = D-glucose + cholesterol.
Identifier: GO:0050295
Synonyms: steryl-b-glucosidase activity
Parent terms: is a beta-glucosidase activity
Aspect: molecular function
Evidence codes: IEA electronic annotation

Genes annotated directly (2):
- GBA1 (glucosylceramidase beta 1): enables, IEA
- GBA2 (glucosylceramidase beta 2): enables, IEA
